Transcription factor: ZFY (zinc finger protein Y-linked)
Species: Homo sapiens
Database: ChEA3 tissue library, lymphatic
Content: genes co-expressed with the factor in samples of this tissue

Co-expressed genes (300):
KCNJ13, GNRHR, ANKRD20A5P, RPS4Y1, LRRC37BP1, RP11-1023L17.1, RP11-458D21.5, CSNK1G1, PDPK2P, RBM4B, LINC00680, ZFP90, BMS1P4, TSTD3P, SCAMP1, RP11-453E17.3, RBBP4P2, RNY4P13, RP11-50E11.2, OR2C3, DET1, POLR1HASP, RP11-104G3.2, RP11-23J9.7, DCP1A,
ST3GAL1P1, RP11-27I1.4, CREB1, EAF1, AC093642.5, RP11-55J15.2, ZNF518A, AC004381.8, ZNF761, GPR79P, CC2D2B, PARG, LINC00674, SUGT1P3, CCDC196, RP11-23J9.6, SUGT1, PFN1P3, PPP1R2P1, ULK4P2, SMURF2P1, MRPL35P3, RPL23AP34, XX-FW81066F1.2, STRIP1,
RPL23AP1, PARGP1, BEND3P1, TPTE2P2, HLA-L, PDZK1P1, FER1L5, ZBTB45P1, TMC3, C16orf82, AC010980.2, ADAM20P1, IFT70B, RP11-504P24.3, INHCAP, RPS21P4, RP11-403I13.4, RP11-177B4.1, XXBAC-BPG32J3.20, CCDC150P1, CCDC192, OR5BK1P, RP11-505K9.4, RAB11FIP2, SEPTIN14P19,
CST13P, ERVMER34-1, AC010547.9, GLUD1P2, CD99P1, RP13-210D15.9, RP11-402G3.3, MATN1, PSPC1P1, ALX3, RP11-611O2.3, ADAM7, TUBA3C, RP11-382B18.5, SUGT1P2, INSL6, STXBP4, WDR89, AC000095.12, AF011889.5, CASP8AP2, RP11-69H7.2, CTD-2666L21.1, CERS6, RP11-403I13.9,
PKD1L3, NUPR2, ALG1L2, CXorf51B, RP11-84A14.6, XX-CR54.1, RP11-262H14.11, CSPG4P5, TRGV1, RP5-937E21.8, RP11-111F5.5, OR7E38P, AC096579.13, RPL23AP87, PAIP2, PPP1R2, AC016582.2, KIF27, PFN1P6, SLC30A5, VMA12, DEFB109D, RRN3P2, TAOK1, ADRB3,
AC009120.3, ANKRD18CP, MRPS31P4, ROCK1, RP11-495P10.10, HCG27, FBXO24, TUBA3E, RP11-15H20.8, PRM2, SMIM8, BMS1, CH17-472G23.2, SEC22B, CCDC180, SERGEF, HSFY2, VPS11, SYNJ2BP-COX16, RP11-697N18.3, LINC01347, C3orf38, RP11-894J14.5, HCG22, RP11-407P15.1,
SUGT1P1, RPL23AP53, RP3-461F17.3, LRRC7, CATSPERZ, RP11-574E24.3, ABHD16A, RP11-6B6.3, RP11-690I21.3, BMS1P7, H2BC1, RP11-74M13.5, PFN1P4, TPTE, CSPG4P10, INCA1, R3HDM2, SRP54-AS1, CH17-270A2.2, RP11-343C2.9, RP11-369J21.13, ZNF605, CCDC200, ZNF345, TMEM260,
ARMH4, RP11-343C2.7, GUSBP1, RP11-295P9.13, YTHDF3, TMEM191C, TSSK1B, GS1-259H13.13, NBPF1, AC005779.2, RFX4, RP11-402G3.5, AC025263.3, RP13-33H18.1, PPP1R2B, RP11-795F19.5, RP11-128B16.5, ESRRAP2, AP005242.1, RP11-756A22.7, UOX, RP11-1223D19.1, TBC1D14, OR7E47P, ZC3H10,
GCSHP3, WASHC2EP, HAPSTR1, SLC25A51, RP11-266K4.1, RP11-249L12.1, PDXDC2P, MGAT2, RP11-322N21.2, BX004987.1, AC007272.3, ATE1OSP, TRPC5OS, RP11-123K3.4, ZDHHC4, ST7, NOL12, RP3-511B24.5, BP-2171C21.2, CR848007.2, ZNF718, GS1-124K5.8, CTD-2547E10.6, OBI1, BRD3OS,
RP11-274B21.13, KCTD11, SMIM2, ERCC4, RP11-353N4.5, PRSS51, MRPS31P5, RP11-141C7.2, CDIPTOSP, LRRC8B, C6orf47, BMS1P2, NBDY, RAB28P5, ZNF705EP, RP11-236F9.2, FAM182B, RP11-43F13.1, PFN1P8, NBPF5P, LA16C-306E5.2, PDPK1, RP11-73B2.6, GS1-114I9.3, ARHGEF38,
TMEM191A, GHRL, ZNF550, AC007875.2, GANC, NKAPP1, CSPG4P11, RP1-37E16.12, BEND3P3, UBE2Q2P1, RP4-614O4.11, ERMAP, RP11-244E17.1, GAPDHS, PIGBOS1, CYP4F25P, AC068279.3, REP15, RP1-172N19.1, UBXN8, LCORL, HERC2P4, DNAAF4, PTCHD3P1, ZNF154,
DEFB109B, RP11-553K23.2, GOLM2, RP1-283E3.4, PDXDC1, CTD-2313N18.7, ZNF765, RP3-465N24.5, E2F4, CSAG3, STPG4, OR2A1, C1QTNF9B, MISFA, RP11-113D6.10, CCDC197, GOLGA8M, RP11-763B22.3, DEFB109A, CT83, EIF4ENIF1, DCAF8L2, MDP1, RP11-113C12.4, H3P4
